Disease: Choroideremia
Species: Homo sapiens
Database: Alliance of Genome Resources disease annotations
Description: An X chromosome-linked abnormality characterized by atrophy of the choroid and degeneration of the retinal pigment epithelium causing night blindness.
Identifier: DOID:9821
Synonyms: CHM; choroideremias; progressive choroidal atrophy; progressive tapetochoroidal dystrophies; progressive tapetochoroidal dystrophy; TCD
Parent terms: is a X-linked monogenic disease; is a choroid disease; is a retinal degeneration; is a Hereditary Eye Diseases
Evidence codes: IAGP association of genotype and phenotype; IEA electronic annotation

Associated genes (2):
- CHM (CHM Rab escort protein): implicated via orthology, IEA based on Chm (Mmu), chm (Dre) | implicated, IAGP
- CHML (CHM like Rab escort protein): implicated via orthology, IEA based on chm (Dre)
